monosaccharide transmembrane transporter activity
Candida albicans SC5314, Gene Ontology annotations

Enables the transfer of a monosaccharide from one side of a membrane to the other.

Identifier: GO:0015145
Parent terms: is a sugar transmembrane transporter activity
Child terms with annotated genes: hexose transmembrane transporter activity (21)
Aspect: molecular function
Evidence codes: ISS sequence or structural similarity

Genes annotated directly (2):
- NAG4 (Nag4p): enables, ISS PMID:12589826
- NAG3 (Nag3p): enables, ISS PMID:12589826

Further genes annotated to more specific terms (21):
CAALFM_C112930CA, CAALFM_C209280CA, HGT1, HGT10, HGT12, HGT13, HGT14, HGT16, HGT17, HGT18, HGT19, HGT2, HGT20, HGT3, HGT4, HGT5, HGT6, HGT7, HGT8, HGT9, ITR1
